Organism: Mus musculus
Source: Mouse Genome Informatics, Mammalian Phenotype annotations of single-gene genotypes

Genes whose perturbation gives this phenotype (12):
- Ace (angiotensin I converting enzyme): Ace<tm1Mcf>/Ace<tm1Mcf> PMID:8598926
- Nphs1 (nephrosis 1, nephrin): Nphs1<Gt(pT1Betageo)1Ruiz>/Nphs1<Gt(pT1Betageo)1Ruiz> PMID:12039988
- Nphp3 (nephronophthisis 3 (adolescent)): Nphp3<pcy>/Nphp3<pcy> PMID:1883968
- Umod (uromodulin): Umod<Urehd1>/Umod<+> PMID:23748428
- Ret (ret proto-oncogene): Ret<tm1Cos>/Ret<tm1Cos> PMID:7595168
- Nos3 (nitric oxide synthase 3, endothelial cell): Nos3<tm1Unc>/Nos3<tm1Unc> PMID:17200185
- Fas (Fas cell surface death receptor): Fas<lpr>/Fas<lpr> PMID:17073941
- Aprt (adenine phosphoribosyl transferase): Aprt<tm1Dwm>/Aprt<tm1Dwm> PMID:8864750
- Ptgis (prostaglandin I2 (prostacyclin) synthase): Ptgis<tm1Tada>/Ptgis<tm1Tada> PMID:12403673
- Mks1 (MKS transition zone complex subunit 1): Mks1<krc>/Mks1<krc> PMID:19776033
- Arhgap35 (Rho GTPase activating protein 35): Arhgap35<m1Bchd>/Arhgap35<m1Bchd> PMID:26859289
- Bmp7 (bone morphogenetic protein 7): Bmp7<tm1.2Dgra>/Bmp7<tm1.2Dgra> PMID:19247966

Phenotype: dilated renal glomerular capsule
stretched or widened aperture of the expanded beginning of a nephron that contains the glomerulus
Identifier: MP:0003670
Synonyms: Bowman's capsule dilation; dilated Bowman's capsule; dilated Bowman's capsules; dilated renal glomerular capsules; renal glomerular capsule dilation
Parent terms: is a abnormal renal glomerular capsule morphology
